# Charcot-Marie-Tooth disease

Organism: Rattus norvegicus
Source: Alliance of Genome Resources disease annotations
Evidence codes: IEA electronic annotation; IEP expression pattern

A neuromuscular disease that is characterized by a slowly progressive degeneration of the muscles of the foot, lower leg, hand and forearm.

Associated genes (36):
- Slc12a6 (solute carrier family 12, member 6): implicated via orthology, IEA based on SLC12A6 (Hsa)
- Gdap1l1 (ganglioside-induced differentiation-associated protein 1-like 1): implicated via orthology, IEA based on Gdap1 (Dme)
- Mtmr6 (myotubularin related protein 6): implicated via orthology, IEA based on YMR1 (Sce)
- Mtmr9 (myotubularin related protein 9): implicated via orthology, IEA based on YMR1 (Sce)
- Mtmr1 (myotubularin related protein 1): implicated via orthology, IEA based on YMR1 (Sce)
- Gstt2 (glutathione S-transferase theta 2): marker via orthology, IEA based on GSTT2 (Hsa) | marker, IEP PMID:22189569
- Tnfrsf11b (TNF receptor superfamily member 11B): marker via orthology, IEA based on TNFRSF11B (Hsa)
- Nefl (neurofilament light chain): implicated via orthology, IEA based on NEFL (Hsa)
- Mfn2 (mitofusin 2): implicated via orthology, IEA based on MFN2 (Hsa), Marf (Dme)
- Polr3b (RNA polymerase III subunit B): implicated via orthology, IEA based on POLR3B (Hsa)
- Gdap1 (ganglioside-induced differentiation-associated-protein 1): implicated via orthology, IEA based on Gdap1 (Dme)
- Fbln5 (fibulin 5): implicated via orthology, IEA based on FBLN5 (Hsa)
- Jag1 (jagged canonical Notch ligand 1): implicated via orthology, IEA based on JAG1 (Hsa)
- Aars2 (alanyl-tRNA synthetase 2, mitochondrial): implicated via orthology, IEA based on ALA1 (Sce)
- Mtmr4 (myotubularin related protein 4): implicated via orthology, IEA based on YMR1 (Sce)
- Yars1 (tyrosyl-tRNA synthetase 1): implicated via orthology, IEA based on TyrRS (Dme), YARS1 (Hsa)
- Mtmr7 (myotubularin related protein 7): implicated via orthology, IEA based on YMR1 (Sce)
- Fgd4 (FYVE, RhoGEF and PH domain containing 4): implicated via orthology, IEA based on exc-5 (Cel)
- Fgd2 (FYVE, RhoGEF and PH domain containing 2): implicated via orthology, IEA based on exc-5 (Cel)
- Aars1 (alanyl-tRNA synthetase 1): implicated via orthology, IEA based on ALA1 (Sce)
- Mtmr3 (myotubularin related protein 3): implicated via orthology, IEA based on YMR1 (Sce)
- Fig4 (FIG4 phosphoinositide 5-phosphatase): implicated via orthology, IEA based on FIG4 (Dme)
- Mpz (myelin protein zero): implicated via orthology, IEA based on MPZ (Hsa)
- Mtmr2 (myotubularin related protein 2): implicated via orthology, IEA based on YMR1 (Sce)
- Itpr3 (inositol 1,4,5-trisphosphate receptor, type 3): implicated via orthology, IEA based on ITPR3 (Hsa)
- Gars1 (glycyl-tRNA synthetase 1): implicated via orthology, IEA based on GARS1 (Hsa), GlyRS (Dme)
- Pmp22 (peripheral myelin protein 22): implicated via orthology, IEA based on PMP22 (Hsa)
- Cadm3 (cell adhesion molecule 3): implicated via orthology, IEA based on CADM3 (Hsa)
- mt-Atp6 (ATP synthase 6, mitochondrial): implicated via orthology, IEA based on ATP6 (Sce)
- Mfn1 (mitofusin 1): implicated via orthology, IEA based on Marf (Dme)
- Sgpl1 (sphingosine-1-phosphate lyase 1): implicated via orthology, IEA based on Sply (Dme)
- Nars1 (asparaginyl-tRNA synthetase 1): implicated via orthology, IEA based on DED81 (Sce)
- Fgd3 (FYVE, RhoGEF and PH domain containing 3): implicated via orthology, IEA based on exc-5 (Cel)
- Mtm1 (myotubularin 1): implicated via orthology, IEA based on YMR1 (Sce)
- Nrg1 (neuregulin 1): implicated via orthology, IEA based on NRG1 (Hsa)
- Fgd1 (FYVE, RhoGEF and PH domain containing 1): implicated via orthology, IEA based on exc-5 (Cel)

Further genes annotated to more specific terms (71):
- Atp4a (ATPase H+/K+ transporting subunit alpha)
- Prps1l1 (phosphoribosyl pyrophosphate synthetase 1-like 1)
- Zmat2 (zinc finger, matrin type 2)
- Atp1a1 (ATPase Na+/K+ transporting subunit alpha 1)
- Prps1 (phosphoribosyl pyrophosphate synthetase 1)
- Jph1 (junctophilin 1)
- Hars2 (histidyl-tRNA synthetase 2, mitochondrial)
- Rab7a (RAB7A, member RAS oncogene family)
- Mme (membrane metallo-endopeptidase)
- Atp1a4 (ATPase Na+/K+ transporting subunit alpha 4)
- Prpsap2 (phosphoribosyl pyrophosphate synthetase-associated protein 2)
- Hspb2 (heat shock protein family B (small) member 2)
- Pnkp (polynucleotide kinase 3'-phosphatase)
- Atp12a (ATPase H+/K+ transporting non-gastric alpha2 subunit)
- Kif1b (kinesin family member 1B)
- Sbf2 (SET binding factor 2)
- Gnb4 (G protein subunit beta 4)
- Hoxd10 (homeo box D10)
- Cox6a1 (cytochrome c oxidase subunit 6A1)
- Mars1 (methionyl-tRNA synthetase 1)
- Plekhg5 (pleckstrin homology and RhoGEF domain containing G5)
- Pmp2 (peripheral myelin protein 2)
- Atp1a2 (ATPase Na+/K+ transporting subunit alpha 2)
- Pdxk (pyridoxal kinase)
- Insc (INSC, spindle orientation adaptor protein)
- Prx (periaxin)
- Dars2 (aspartyl-tRNA synthetase 2 (mitochondrial))
- Aifm1 (apoptosis inducing factor, mitochondria associated 1)
- Hars1 (histidyl-tRNA synthetase 1)
- Naglu (N-acetyl-alpha-glucosaminidase)
- Cryab (crystallin, alpha B)
- Litaf (lipopolysaccharide-induced TNF factor)
- Mpv17 (mitochondrial inner membrane protein MPV17)
- Dhtkd1 (dehydrogenase E1 and transketolase domain containing 1)
- Dync1h1 (dynein cytoplasmic 1 heavy chain 1)
- Arhgap19 (Rho GTPase activating protein 19)
- Hk1 (hexokinase 1)
- Gjb1 (gap junction protein, beta 1)
- Ndrg1 (N-myc downstream regulated 1)
- Dnm2 (dynamin 2)
- Inf2 (inverted formin 2)
- Cox18 (cytochrome c oxidase assembly factor COX18)
- Cfap276 (cilia and flagella associated protein 276)
- Lrsam1 (leucine rich repeat and sterile alpha motif containing 1)
- Surf1 (SURF1, cytochrome c oxidase assembly factor)
- Ighmbp2 (immunoglobulin mu DNA binding protein 2)
- Pdk3 (pyruvate dehydrogenase kinase 3)
- Hspb1 (heat shock protein family B (small) member 1)
- Atp1a3 (ATPase Na+/K+ transporting subunit alpha 3)
- Slc25a46 (solute carrier family 25, member 46)
- Fhdc1 (FH2 domain containing 1)
- Morc2 (MORC family CW-type zinc finger 2)
- Egr2 (early growth response 2)
- Sh3tc2 (SH3 domain and tetratricopeptide repeats 2)
- Kars1 (lysyl-tRNA synthetase 1)
- Bag3 (BAG cochaperone 3)
- Trpv4 (transient receptor potential cation channel, subfamily V, member 4)
- Vcp (valosin-containing protein)
- Spg11 (SPG11 vesicle trafficking associated, spatacsin)
- Nefh (neurofilament heavy chain)
- Morc2b (microrchidia 2B)
- Sbf1 (SET binding factor 1)
- Lmna (lamin A/C)
- Gbf1 (golgi brefeldin A resistant guanine nucleotide exchange factor 1)
- Trim2 (tripartite motif-containing 2)
- Prps1l3 (phosphoribosyl pyrophosphate synthetase 1-like 3)
- Pdxkl1 (pyridoxal kinase like 1)
- Cryaa (crystallin, alpha A)
- Mx1 (MX dynamin like GTPase 1)
- Hspb8 (heat shock protein family B (small) member 8)
- Prpsap1 (phosphoribosyl pyrophosphate synthetase-associated protein 1)

Identifier: DOID:10595
Synonyms: Charcot Marie disease; Charcot Marie Tooth hereditary neuropathy; Charcot Marie Tooth muscular atrophy; Charcot Marie Tooth syndrome; CMT - Charcot-Marie-Tooth disease; hereditary areflexic dystasia
Parent terms: is a motor peripheral neuropathy; is a neuromuscular disease
Child terms with annotated genes: Charcot-Marie-Tooth disease type 1 (6); Charcot-Marie-Tooth disease type 2 (46); Charcot-Marie-Tooth disease type 3 (4); Charcot-Marie-Tooth disease type 4 (17); Charcot-Marie-Tooth disease type X (8); Charcot-Marie-Tooth disease intermediate type (14); Charcot-Marie-Tooth disease type 6 (4); congenital vertical talus (1)
